# PMC4835209 F8

Organism: Homo sapiens
Source: Enrichr library PFOCR Pathways 2023
Set type: genes read from a pathway figure of a published paper
Resource: https://pfocr.wikipathways.org/

Genes (16):
MTOR, LARP1, IL1B, CERS1, ATG3, IL6, RELA, FKBP1A, NUPR1, ATG13, ATG7, CASP1, ASPNAT, SQSTM1, TGFB2, TIA1

Study: PMC4835209
